MP_ABNORMAL_HYPOTHALAMUS_PHYSIOLOGY
Mus musculus, MSigDB 2026.2.Mm, Mammalian Phenotype Ontology

any functional anomaly of the ventral and medial region of the diencephalon forming the walls of the ventral half of the third ventricle, which is normally involved in the functions of the autonomic (visceral motor) nervous system and, through its vascular link with the anterior lobe of the pituitary gland, in endocrine mechanisms

Exact source: MP:0005645

Members (23):
Ebf2, Grn, Ucp2, Nos1, Cpe, Gpr61, Gsx1, C1qtnf9, Otp, Avp, Pyy, Arid1b, Lepr, Hmx3, Fbxl3, Prokr2, Alk, Wdr11, Cacna1b, Chd7, Fgf21, Stx1a, Magel2
